detrusor muscle of bladder
Mus musculus, Alliance of Genome Resources curated wild-type expression

The detrusor muscle of bladder (dmbl) (syn: smooth muscle layer of bladder) (TS:22-TS:28) is a thick layer comprised of irregularly oriented smooth muscle fibre bundles adjacent to the outer layer of bladder (serosa/adventitia of bladder). Marked by smooth muscle markers including Tgfb1, smooth muscle actins (smooth muscle alpha actin, smooth muscle gamma actin) and smooth muscle myosins (e.g. Myh11, smooth muscle myosin heavy chain), the major structural components of smooth muscle. Contains nerve of bladder detrusor muscle (TS:22-TS:28).

Identifier: EMAPA:28637
Parent terms: part of bladder
Child terms with annotated genes: detrusor muscle of bladder fundus (34); detrusor muscle of bladder trigone (33); detrusor muscle of ventral bladder neck (33); nerve of detrusor muscle of bladder (7)
Aspect: anatomical structure

Genes expressed here (151):
- Cnot7: (TS23, RNA in situ)
- Ehbp1l1: (TS23, RNA in situ)
- Fos: (TS23, RNA in situ)
- Trim47: (TS23, RNA in situ)
- Pias1: (TS23, RNA in situ)
- Kpna2 (karyopherin subunit alpha 2): (TS23, RNA in situ)
- Mki67: (TS28, immunohistochemistry) PMID:30885509
- Fgf7: (TS22, RNA in situ) PMID:7655084; (TS24, RNA in situ) PMID:7655084
- Bambi: (TS23, RNA in situ)
- Meis1: (TS23, RNA in situ)
- Hpgd (hydroxyprostaglandin dehydrogenase 15 (NAD)): (TS23, RNA in situ)
- Foxp4: (TS23, RNA in situ)
- Tomm6: (TS23, RNA in situ)
- Btf3: (TS23, RNA in situ)
- Kdm1a (lysine (K)-specific demethylase 1A): (TS22, RNA in situ)
- Tgfb1: (TS24, RT-PCR) PMID:20013655; (TS23, RT-PCR) PMID:20013655
- Plxna2: (TS23, RNA in situ)
- Sod2: (TS26, RNA in situ) PMID:21710439; (TS23, RNA in situ) PMID:21710439; 2 more
- Lgals1: (TS23, RNA in situ)
- Osr1: (TS23, RNA in situ); (TS27, RNA in situ) PMID:34830270; 5 more
- Myl9: (TS23, RNA in situ)
- Des: (TS26, immunohistochemistry) PMID:19303107
- Crim1: (TS28, knock-in reporter) PMID:17106887
- Gm4258 (predicted gene 4258): (TS23, RNA in situ)
- Sntg2: (TS23, RNA in situ); (TS27, RNA in situ)
- Bach1 (BTB and CNC homology 1, basic leucine zipper transcription factor 1): (TS23, RNA in situ)
- Tead1: (TS23, RNA in situ)
- Dcun1d3: (TS23, RNA in situ)
- Lmo1: (TS23, RNA in situ)
- Bmp4: (TS24, RT-PCR) PMID:20013655; (TS23, RT-PCR) PMID:20013655
- Hmgb2: (TS23, RNA in situ)
- Myt1l: (TS23, RNA in situ)
- Pkd2: (TS24, RNA in situ) PMID:10781953
- Sox2: (TS23, RNA in situ)
- Mir709: (TS23, RT-PCR) PMID:19470377
- Pou2af1: (TS23, RNA in situ)
- Synm: (TS27, immunohistochemistry) PMID:15265691; (TS28, immunohistochemistry) PMID:15265691
- Tpm2: (TS23, RNA in situ)
- Acta2: (TS24, RT-PCR) PMID:20013655; (TS23, RT-PCR) PMID:20013655; 10 more
- Tac1: (TS28, immunohistochemistry) PMID:16142452
- Mef2c: (TS23, RNA in situ)
- Calca: (TS28, immunohistochemistry) PMID:16142452
- Bach2: (TS23, RNA in situ)
- Qrich1: (TS23, RNA in situ)
- Wdfy2: (TS23, RNA in situ)
- Fzd4: (TS23, RNA in situ)
- 1110059G02Rik: (TS23, RNA in situ)
- Six6: (TS23, RNA in situ)
- Sfi1: (TS23, RNA in situ) PMID:21267068
- Nfkb1: (TS23, RNA in situ)
- Ptch1: (TS24, RT-PCR) PMID:20013655; (TS23, RT-PCR) PMID:20013655
- Fut9: (TS23, RNA in situ)
- Gpx2: (TS25, RNA in situ) PMID:21323725; (TS26, RNA in situ) PMID:21323725; 1 more
- Selenop: (TS25, RNA in situ) PMID:18956332; (TS26, RNA in situ) PMID:18956332; 1 more
- Chrm3: (TS23, immunohistochemistry) PMID:22077972
- Adad1: (TS23, RNA in situ)
- Cdh17: (TS23, RNA in situ)
- Cxadr: (TS28, western) PMID:21269662; (TS28, RT-PCR) PMID:21269662
- Atf2: (TS23, RNA in situ)
- Axin2 (axin 2): (TS23, RNA in situ)
- Nrp2: (TS23, RNA in situ) PMID:9331348
- Pcgf3: (TS23, RNA in situ)
- Stat3 (signal transducer and activator of transcription 3): (TS23, RNA in situ)
- Tbc1d1 (TBC1 domain family, member 1): (TS26, RNA in situ) PMID:26572137
- P2rx1 (purinergic receptor P2X, ligand-gated ion channel, 1): (TS27, RNA in situ); (TS23, RNA in situ)
- Ets2 (Ets proto-oncogene 2, transcription factor): (TS23, RNA in situ)
- Klf17: (TS23, RNA in situ)
- E2f6: (TS23, RNA in situ)
- Lims1 (LIM and senescent cell antigen-like domains 1): (TS24, RNA in situ) PMID:12651156
- Satb1: (TS23, RNA in situ)
- Mybl2 (Myb proto-oncogene like 2): (TS23, RNA in situ)
- Tfdp1: (TS23, RNA in situ)
- Pou3f1: (TS23, RNA in situ)
- Popdc2: (TS28, knock-in reporter) PMID:18189275
- Mef2d: (TS23, RNA in situ)
- Mylk: (TS28, RNA in situ) PMID:11121372; (TS23, RNA in situ) PMID:11121372
- Srebf2: (TS23, RNA in situ)
- Upk3bl: (TS23, RNA in situ); (TS27, RNA in situ)
- Ager (advanced glycosylation end product-specific receptor): (TS24, immunohistochemistry) PMID:19679874
- Kcnk1: (TS27, RNA in situ)
- Tnnc2: (TS23, RNA in situ); (TS27, RNA in situ)
- Lztr1: (TS23, RNA in situ)
- Brd9: (TS23, RNA in situ)
- Ccn2: (TS24, immunohistochemistry) PMID:18481203
- Prr5l: (TS27, RNA in situ); (TS23, RNA in situ)
- Rtn2: (TS23, RNA in situ)
- Ddr2: (TS23, RNA in situ)
- Cops3: (TS23, RNA in situ)
- Dnm3os: (TS23, RNA in situ)
- Pkd1: (TS24, RNA in situ) PMID:10781953
- Ring1: (TS23, RNA in situ)
- Pcp4: (TS25, RNA in situ) PMID:12609609
- Six4: (TS23, RNA in situ)
- Smarca4: (TS23, RNA in situ)
- Mir503: (TS23, RT-PCR) PMID:19470377
- Nfib: (TS23, RNA in situ)
- Fbn2: (TS23, RNA in situ)
- Pou2f2: (TS23, RNA in situ)
- Trim8: (TS23, RNA in situ)
- Hoxc8: (TS23, RNA in situ)
- Uhrf2: (TS23, RNA in situ)
- Foxk2: (TS23, RNA in situ)
- Elf2: (TS23, RNA in situ)
- Abcc6: (TS27, immunohistochemistry) PMID:15900406; (TS27, RNA in situ) PMID:15900406
- Kif1b: (TS23, RNA in situ)
- Dnmt1: (TS22, RNA in situ); (TS23, RNA in situ)
- Usf1: (TS23, RNA in situ)
- Mnt: (TS23, RNA in situ)
- Myh11 (myosin, heavy polypeptide 11, smooth muscle): (TS27, RNA in situ); (TS28, RNA in situ); 7 more
- Pde2a: (TS28, immunohistochemistry) PMID:19506089
- Hand2: (TS23, RNA in situ)
- Hoxc9: (TS23, RNA in situ)
- Cd34: (TS22, immunohistochemistry) PMID:26540309
- Ankfy1: (TS23, RNA in situ)
- Mir674: (TS23, RT-PCR) PMID:19470377
- Sox11: (TS26, immunohistochemistry) PMID:19303107
- Tox: (TS23, RNA in situ)
- Csrp1: (TS23, RNA in situ)
- Acta1: (TS23, RNA in situ); (TS27, RNA in situ)
- Hoxb13: (TS23, RNA in situ)
- Srf: (TS24, RT-PCR) PMID:20013655; (TS23, RT-PCR) PMID:20013655
- Ldb3 (LIM domain binding 3): (TS23, RNA in situ); (TS27, RNA in situ)
- Nbn: (TS22, RNA in situ) PMID:10915761
- Gli1: (TS23, RT-PCR) PMID:20013655; (TS24, RT-PCR) PMID:20013655
- Tagln (transgelin): (TS28, immunohistochemistry) PMID:25389758; (TS25, RNA in situ) PMID:8575061
- Cux1: (TS24, RNA in situ) PMID:8840273
- Gtf2ird1: (TS26, knock-in reporter) PMID:17239664; (TS23, knock-in reporter) PMID:17239664; 1 more
- Pknox1: (TS23, RNA in situ)
- Fn1: (TS24, immunohistochemistry) PMID:8937746
- Ccn5: (TS24, immunohistochemistry) PMID:18481203; (TS22, immunohistochemistry) PMID:18481203
- Hectd1: (TS28, knock-in reporter) PMID:31301385
- Ncoa1: (TS23, RNA in situ)
- Cux2: (TS23, RNA in situ)
- Trpv1: (TS28, immunohistochemistry) PMID:16142452
- Gpx3: (TS26, RNA in situ) PMID:21948268; (TS25, RNA in situ) PMID:21948268; 1 more
- St8sia6: (TS23, RNA in situ)
- Lims2: (TS24, RNA in situ) PMID:12651156; (TS23, RNA in situ)
- Ano1: (TS23, RNA in situ)
- Cxcl12: (TS28, immunohistochemistry) PMID:19462459
- Sod1: (TS24, immunohistochemistry) PMID:18716442; (TS26, immunohistochemistry) PMID:18716442; 1 more
- Pitx2: (TS24, RNA in situ) PMID:39798644; (TS23, RNA in situ)
- Slc2a4: (TS26, RNA in situ) PMID:26572137
- Mir202: (TS23, RT-PCR) PMID:19470377
- Rxrb: (TS23, RNA in situ)
- Mir137: (TS23, RT-PCR) PMID:19470377
- Tnnt3: (TS27, RNA in situ); (TS28, knock-in reporter) PMID:23775847; 1 more
- Emilin1: (TS23, RNA in situ)
- Rras2 (RAS oncogene related 2): (TS28, knock-in reporter) PMID:22535521
- Sim2: (TS23, RNA in situ)
- Eln (elastin): (TS27, RNA in situ) PMID:15900406
- Ly6a: (TS28, immunohistochemistry) PMID:26540309

Further genes annotated to more specific terms (9):
Nos1 Hmbox1 Slc18a3 Nefh Uchl1 Vip Crip2 Deaf1 Th
